microRNA set: GO0048545 response to steroid hormone stimulus
Species: Mus musculus
Database: miEAA, miRWalk GO mature

microRNAs (15):
mmu-miR-30e-5p, mmu-miR-297a-5p, mmu-miR-181a-1-3p, mmu-miR-210-3p, mmu-miR-497a-5p, mmu-miR-340-5p, mmu-miR-503-5p, mmu-miR-34a-5p, mmu-miR-15a-5p, mmu-miR-181a-5p, mmu-miR-124-3p, mmu-miR-449a-5p, mmu-miR-16-5p, mmu-miR-195a-5p, mmu-miR-34c-5p
